Organism: Mus musculus
Source: MSigDB 2026.2.Mm, Mammalian Phenotype Ontology

Members (8):
Zmym2, Mettl13, Arid5b, Insl3, Rxfp2, Hoxa10, Nhlh2, Dnajc5

Gene list: MP_BILATERAL_CRYPTORCHISM
failure of both testes to descend into the scrotum
Exact source: MP:0031287
